glycine:sodium symporter activity
Canis lupus familiaris, Gene Ontology annotations

Enables the transfer of a solute or solutes from one side of a membrane to the other according to the reaction: glycine(out) + Na+(out) = glycine(in) + Na+(in).

Identifier: GO:0015375
Parent terms: is a neutral L-amino acid:sodium symporter activity; is a organic acid:sodium symporter activity; is a glycine transmembrane transporter activity
Aspect: molecular function
Evidence codes: IBA biological aspect of ancestor; IEA electronic annotation

Genes annotated directly (1):
- SLC6A5 (solute carrier family 6 member 5): enables, IBA; IEA
